Organism: Mus musculus
Source: miEAA, NPInter mature

microRNAs (6):
- mmu-miR-16-5p
- mmu-miR-195a-5p
- mmu-miR-500-3p
- mmu-miR-501-3p
- mmu-miR-6353
- mmu-miR-877-5p

microRNA set: NONMMUG023311
